Organism: Homo sapiens
Source: KEA3, ARCHS4.coexp library
Content: genes co-expressed with the kinase across public RNA-seq samples

Co-expressed genes (300):
ABCA9 ABHD1 ACBD7 ACOXL ACTR3BP4 ADGRD2 AFG2A AKR1B15 AMD1P4 ANKLE1 ANXA13 AP4S1 ARSG ASB18 ASPA ATP1A4 BCAS2P1 BCAS4 BCL2L15 C5AR2 CA5A CA5B CABP4 CARD14 CATIP
CATSPERB CATSPERG CCDC122 CCDC158 CCDC30 CCDC38 CCDC66 CCL16 CEACAM22P CFAP221 CFAP69 CFAP74 CFAP92 CHRM5 CIBAR1P2 CNR2 CRPPA CRYBB2P1 CYB5R5 CYP27C1 CYP3A43 CYP4F11 DAND5 DBF4B DHFR2
DMC1 E2F3P2 EEF1GP3 EFCAB12 EFCAB6 EIF3EP2 ELOCP13 ELOCP33 EML6 ETFBKMT EXD1 EXOC3L2 EYS F2RL3 FAAP24 FAM221A FAM227A FAM228B FBXL2 FBXO48 FCAR FER1L5 FOXL2NB GABPB2 GALR1
GLB1L3 GLIPR1L2 GOLM2P1 GRM6 GSTO2 GTF2IP7 GTF2IRD2 GYG2P1 HAP1 HCAR1 HELB HERC2P5 HERC2P8 HNRNPA1P54 HOGA1 HTN1 HTN3 HYKK IDO2 IGHD1-1 IGHD1-14 IGHD1-20 IGHD1-26 IGHD1-7 IGHD1OR15-1A
IGHD1OR15-1B IGHD2-21 IGHD3OR15-3A IGHD3OR15-3B IGHD4-11 IGHD4-17 IGHD4-23 IGHD4-4 IGHD4OR15-4A IGHD4OR15-4B IGHD5-12 IGHD5-18 IGHD5-24 IGHD5-5 IGHD5OR15-5A IGHD5OR15-5B IGHD6-13 IGHD6-19 IGHD6-25 IGHD6-6 IGHD7-27 IGHV1OR16-2 IGHVII-67-1 IGHVIII-22-2 INGX
INO80C IRAK1BP1 IZUMO1 IZUMO2 KCNG4 KCNJ14 KCNK10 KCNRG KCNV1 KCTD19 KIF6 KIR3DX1 KRTAP5-14P LDHBP1 LHFPL5 LRRC36 LRRC57 LRRC74B MARVELD3 MAS1 MCF2L2 MOGAT3 MORN3 MPV17L MRPS17P1
MTCO1P25 MTFMT MTND4P30 MYCBPAP NAT10 NICN1 NIPA2P1 NMTRS-TGA3-1 NOS2P3 NOTO NPAP1 NPFFR1 NUGGC NXNL2 OLA1P2 OLA1P3 OPA3 OPRD1 OR10J5 OR2AE1 OR52T1P OR56A4 OR7D2 OTUD6A P2RX5-TAX1BP3
PAAF1 PBOV1 PCDHA4 PCDHB1 PCDHGA6 PCDHGA8 PDCD6IPP2 PDE4C PDE6A PDZD7 PGBD4 PKD1L2 PKD2L2 PLA2G2C PLA2G4C PLAC8L1 POLN PPP5D1P PRR19 PRSS27 PSPN PTGES3L PTGR2 PXMP4 RAD51D
RBM22P2 RDH13 RHBG RILPL1 RNF125 RNF222 RP1L1 RPL23P4 RPL5P14 RPS6P20 RRN3P1 SCLY SH2D3A SH2D6 SHC4 SHISAL2A SLC14A2 SLC1A6 SLC26A8 SLC33A1 SLC36A2 SLC36A3 SLC52A1 SLFN12L SMIM31
SMUG1P1 SNRPEP10 SPATA21 SPATA6L SPIRE2 STMND1 STPG1 STRC STX17 SULT1C5P TAF8 TBXA2R TCAF2 TCAM1P TCEANC2 TCF23 TERB1 TLCD2 TMC7 TMEM192 TMEM212 TMEM213 TMEM266 TMEM78 TMPRSS11BNL
TMX2P1 TOGARAM2 TPH2 TPTE2P2 TRBD1 TRDD1 TRDD2 TRDD3 TRIM60P10Y TRIM72 TRIM73 TSLIG3C TSPAN10 TSPY16P TSPY21P TVP23C TYW5 USHBP1 USP9YP36 USP9YP6 VN1R12P WFDC1 WTIP ZBTB3 ZBTB8A
ZBTB8B ZKSCAN3 ZNF382 ZNF383 ZNF385C ZNF490 ZNF506 ZNF527 ZNF554 ZNF556 ZNF563 ZNF665 ZNF674 ZNF684 ZNF713 ZNF716 ZNF726 ZNF774 ZNF793 ZNF8 ZNF829 ZNF835 ZNF843 ZNF891 ZNF969P

Kinase: GRK7 (G protein-coupled receptor kinase 7)
